SH3 domain binding (GO:0017124)
Homo sapiens, miEAA, GO Annotations indirect mature

microRNAs (1139):
hsa-let-7a-2-3p hsa-let-7a-3p hsa-let-7a-5p hsa-let-7b-3p hsa-let-7b-5p hsa-let-7c-5p hsa-let-7d-5p hsa-let-7e-5p hsa-let-7f-1-3p hsa-let-7f-2-3p hsa-let-7f-5p hsa-let-7g-3p hsa-let-7g-5p hsa-let-7i-5p hsa-miR-1-3p hsa-miR-100-5p hsa-miR-103a-2-5p hsa-miR-103b hsa-miR-105-5p hsa-miR-106a-5p hsa-miR-106b-3p hsa-miR-106b-5p hsa-miR-10a-5p hsa-miR-10b-5p hsa-miR-1178-3p
hsa-miR-1180-5p hsa-miR-1183 hsa-miR-1184 hsa-miR-1185-1-3p hsa-miR-1185-2-3p hsa-miR-1185-5p hsa-miR-1193 hsa-miR-1197 hsa-miR-1199-3p hsa-miR-1200 hsa-miR-1205 hsa-miR-1207-3p hsa-miR-122-3p hsa-miR-122-5p hsa-miR-1224-3p hsa-miR-1224-5p hsa-miR-1226-3p hsa-miR-1228-3p hsa-miR-1229-5p hsa-miR-122b-3p hsa-miR-122b-5p hsa-miR-1231 hsa-miR-1233-5p hsa-miR-1234-3p hsa-miR-1236-3p
hsa-miR-1237-3p hsa-miR-1238-3p hsa-miR-124-3p hsa-miR-1247-3p hsa-miR-1249-5p hsa-miR-1252-3p hsa-miR-1253 hsa-miR-1255a hsa-miR-1255b-5p hsa-miR-1257 hsa-miR-125a-3p hsa-miR-125a-5p hsa-miR-125b-5p hsa-miR-126-3p hsa-miR-126-5p hsa-miR-1260a hsa-miR-1260b hsa-miR-1261 hsa-miR-1267 hsa-miR-127-5p hsa-miR-1270 hsa-miR-1273h-3p hsa-miR-1273h-5p hsa-miR-1276 hsa-miR-1277-5p
hsa-miR-128-1-5p hsa-miR-128-2-5p hsa-miR-128-3p hsa-miR-1281 hsa-miR-1285-3p hsa-miR-1287-3p hsa-miR-1288-3p hsa-miR-1288-5p hsa-miR-129-1-3p hsa-miR-129-5p hsa-miR-1292-5p hsa-miR-1293 hsa-miR-1295b-3p hsa-miR-1303 hsa-miR-1304-3p hsa-miR-1304-5p hsa-miR-1306-5p hsa-miR-1307-3p hsa-miR-130a-3p hsa-miR-130b-3p hsa-miR-130b-5p hsa-miR-132-3p hsa-miR-1323 hsa-miR-1324 hsa-miR-133a-3p
hsa-miR-133b hsa-miR-134-3p hsa-miR-134-5p hsa-miR-1343-5p hsa-miR-135b-3p hsa-miR-135b-5p hsa-miR-136-5p hsa-miR-138-2-3p hsa-miR-140-3p hsa-miR-140-5p hsa-miR-141-5p hsa-miR-142-3p hsa-miR-142-5p hsa-miR-143-3p hsa-miR-143-5p hsa-miR-145-5p hsa-miR-1468-3p hsa-miR-146a-5p hsa-miR-146b-5p hsa-miR-149-3p hsa-miR-149-5p hsa-miR-150-5p hsa-miR-151a-5p hsa-miR-151b hsa-miR-1537-5p
hsa-miR-155-3p hsa-miR-155-5p hsa-miR-1587 hsa-miR-15a-3p hsa-miR-15a-5p hsa-miR-15b-5p hsa-miR-16-2-3p hsa-miR-16-5p hsa-miR-17-3p hsa-miR-17-5p hsa-miR-181a-2-3p hsa-miR-181a-5p hsa-miR-1827 hsa-miR-183-3p hsa-miR-185-3p hsa-miR-185-5p hsa-miR-186-3p hsa-miR-186-5p hsa-miR-188-3p hsa-miR-188-5p hsa-miR-18a-3p hsa-miR-18a-5p hsa-miR-1908-3p hsa-miR-1908-5p hsa-miR-1909-3p
hsa-miR-190a-3p hsa-miR-191-5p hsa-miR-1910-3p hsa-miR-1910-5p hsa-miR-1911-3p hsa-miR-1913 hsa-miR-1914-3p hsa-miR-1915-3p hsa-miR-1915-5p hsa-miR-192-3p hsa-miR-192-5p hsa-miR-193a-3p hsa-miR-193b-3p hsa-miR-193b-5p hsa-miR-194-5p hsa-miR-195-3p hsa-miR-195-5p hsa-miR-196a-5p hsa-miR-197-3p hsa-miR-197-5p hsa-miR-1972 hsa-miR-1976 hsa-miR-198 hsa-miR-199a-3p hsa-miR-199a-5p
hsa-miR-199b-3p hsa-miR-199b-5p hsa-miR-19a-3p hsa-miR-19a-5p hsa-miR-19b-1-5p hsa-miR-19b-2-5p hsa-miR-19b-3p hsa-miR-200a-3p hsa-miR-200b-3p hsa-miR-200c-3p hsa-miR-203a-3p hsa-miR-203b-3p hsa-miR-204-3p hsa-miR-204-5p hsa-miR-205-3p hsa-miR-2052 hsa-miR-2054 hsa-miR-206 hsa-miR-20a-5p hsa-miR-20b-3p hsa-miR-20b-5p hsa-miR-21-3p hsa-miR-21-5p hsa-miR-211-3p hsa-miR-211-5p
hsa-miR-2110 hsa-miR-2114-3p hsa-miR-2115-5p hsa-miR-2116-3p hsa-miR-214-3p hsa-miR-214-5p hsa-miR-215-3p hsa-miR-215-5p hsa-miR-216a-3p hsa-miR-216a-5p hsa-miR-216b-3p hsa-miR-218-5p hsa-miR-219b-5p hsa-miR-22-3p hsa-miR-221-3p hsa-miR-221-5p hsa-miR-222-3p hsa-miR-223-5p hsa-miR-224-3p hsa-miR-2276-3p hsa-miR-2278 hsa-miR-2355-5p hsa-miR-23a-3p hsa-miR-24-1-5p hsa-miR-24-2-5p
hsa-miR-24-3p hsa-miR-2467-3p hsa-miR-2681-5p hsa-miR-26a-1-3p hsa-miR-26a-2-3p hsa-miR-26b-5p hsa-miR-27a-3p hsa-miR-27b-3p hsa-miR-28-5p hsa-miR-297 hsa-miR-298 hsa-miR-299-3p hsa-miR-29a-3p hsa-miR-29b-1-5p hsa-miR-29b-2-5p hsa-miR-29b-3p hsa-miR-29c-3p hsa-miR-300 hsa-miR-302a-3p hsa-miR-302b-3p hsa-miR-302c-3p hsa-miR-302d-3p hsa-miR-302e hsa-miR-302f hsa-miR-3065-3p
hsa-miR-3065-5p hsa-miR-3074-3p hsa-miR-30a-3p hsa-miR-30a-5p hsa-miR-30b-3p hsa-miR-30b-5p hsa-miR-30c-1-3p hsa-miR-30c-2-3p hsa-miR-30c-5p hsa-miR-30d-3p hsa-miR-30d-5p hsa-miR-30e-3p hsa-miR-30e-5p hsa-miR-31-3p hsa-miR-3118 hsa-miR-3120-3p hsa-miR-3120-5p hsa-miR-3121-3p hsa-miR-3122 hsa-miR-3125 hsa-miR-3126-5p hsa-miR-3127-5p hsa-miR-3128 hsa-miR-3129-3p hsa-miR-3129-5p
hsa-miR-3132 hsa-miR-3135b hsa-miR-3136-5p hsa-miR-3137 hsa-miR-3140-3p hsa-miR-3141 hsa-miR-3144-5p hsa-miR-3145-3p hsa-miR-3147 hsa-miR-3148 hsa-miR-3149 hsa-miR-3150a-3p hsa-miR-3150b-3p hsa-miR-3152-5p hsa-miR-3153 hsa-miR-3154 hsa-miR-3155a hsa-miR-3155b hsa-miR-3156-3p hsa-miR-3156-5p hsa-miR-3157-3p hsa-miR-3158-3p hsa-miR-3161 hsa-miR-3163 hsa-miR-3164
hsa-miR-3165 hsa-miR-3167 hsa-miR-3168 hsa-miR-3170 hsa-miR-3173-3p hsa-miR-3177-5p hsa-miR-3179 hsa-miR-3182 hsa-miR-3183 hsa-miR-3184-5p hsa-miR-3187-3p hsa-miR-3187-5p hsa-miR-3190-3p hsa-miR-3190-5p hsa-miR-3191-3p hsa-miR-3192-5p hsa-miR-3194-3p hsa-miR-32-5p hsa-miR-3200-5p hsa-miR-3202 hsa-miR-320a-3p hsa-miR-320b hsa-miR-320c hsa-miR-320d hsa-miR-323b-3p
hsa-miR-324-3p hsa-miR-326 hsa-miR-328-5p hsa-miR-329-3p hsa-miR-330-5p hsa-miR-331-3p hsa-miR-335-5p hsa-miR-338-3p hsa-miR-338-5p hsa-miR-33a-3p hsa-miR-33a-5p hsa-miR-33b-5p hsa-miR-340-3p hsa-miR-340-5p hsa-miR-342-3p hsa-miR-345-5p hsa-miR-34a-3p hsa-miR-34a-5p hsa-miR-34c-5p hsa-miR-3605-5p hsa-miR-3606-3p hsa-miR-3606-5p hsa-miR-3609 hsa-miR-361-3p hsa-miR-361-5p
hsa-miR-3610 hsa-miR-3612 hsa-miR-3613-3p hsa-miR-3613-5p hsa-miR-3614-5p hsa-miR-3615 hsa-miR-3616-3p hsa-miR-3616-5p hsa-miR-3617-3p hsa-miR-3617-5p hsa-miR-3619-5p hsa-miR-362-3p hsa-miR-3620-5p hsa-miR-3621 hsa-miR-3622a-3p hsa-miR-3622b-3p hsa-miR-3622b-5p hsa-miR-363-3p hsa-miR-363-5p hsa-miR-3646 hsa-miR-3650 hsa-miR-3652 hsa-miR-3658 hsa-miR-3659 hsa-miR-365a-3p
hsa-miR-365b-3p hsa-miR-3664-5p hsa-miR-3665 hsa-miR-3667-3p hsa-miR-367-5p hsa-miR-3677-5p hsa-miR-3678-3p hsa-miR-3679-3p hsa-miR-3679-5p hsa-miR-3680-3p hsa-miR-3681-3p hsa-miR-3681-5p hsa-miR-3685 hsa-miR-3688-3p hsa-miR-3688-5p hsa-miR-3689a-3p hsa-miR-3689b-3p hsa-miR-3689c hsa-miR-370-3p hsa-miR-3714 hsa-miR-371a-5p hsa-miR-372-3p hsa-miR-372-5p hsa-miR-373-3p hsa-miR-374a-3p
hsa-miR-375-3p hsa-miR-376a-3p hsa-miR-376b-3p hsa-miR-376c-3p hsa-miR-377-5p hsa-miR-378a-3p hsa-miR-378a-5p hsa-miR-381-3p hsa-miR-381-5p hsa-miR-383-3p hsa-miR-3907 hsa-miR-3911 hsa-miR-3913-5p hsa-miR-3915 hsa-miR-3916 hsa-miR-3917 hsa-miR-3919 hsa-miR-3924 hsa-miR-3925-5p hsa-miR-3926 hsa-miR-3927-3p hsa-miR-3928-3p hsa-miR-3928-5p hsa-miR-3929 hsa-miR-3934-3p
hsa-miR-3934-5p hsa-miR-3937 hsa-miR-3941 hsa-miR-3944-5p hsa-miR-3976 hsa-miR-3977 hsa-miR-409-5p hsa-miR-410-3p hsa-miR-411-5p hsa-miR-412-3p hsa-miR-423-3p hsa-miR-423-5p hsa-miR-424-5p hsa-miR-425-5p hsa-miR-4251 hsa-miR-4252 hsa-miR-4257 hsa-miR-4259 hsa-miR-4260 hsa-miR-4261 hsa-miR-4264 hsa-miR-4267 hsa-miR-4269 hsa-miR-4270 hsa-miR-4271
hsa-miR-4279 hsa-miR-4282 hsa-miR-4284 hsa-miR-4286 hsa-miR-4287 hsa-miR-4289 hsa-miR-429 hsa-miR-4291 hsa-miR-4294 hsa-miR-4297 hsa-miR-4300 hsa-miR-4301 hsa-miR-4302 hsa-miR-4304 hsa-miR-4306 hsa-miR-4308 hsa-miR-431-5p hsa-miR-4311 hsa-miR-4312 hsa-miR-432-3p hsa-miR-432-5p hsa-miR-4320 hsa-miR-4324 hsa-miR-4326 hsa-miR-433-3p
hsa-miR-433-5p hsa-miR-4418 hsa-miR-4421 hsa-miR-4423-5p hsa-miR-4424 hsa-miR-4428 hsa-miR-4429 hsa-miR-4430 hsa-miR-4435 hsa-miR-4436b-3p hsa-miR-4437 hsa-miR-4438 hsa-miR-4439 hsa-miR-4441 hsa-miR-4443 hsa-miR-4446-3p hsa-miR-4446-5p hsa-miR-4452 hsa-miR-4458 hsa-miR-4460 hsa-miR-4463 hsa-miR-4466 hsa-miR-4468 hsa-miR-4470 hsa-miR-4471
hsa-miR-4476 hsa-miR-4477a hsa-miR-4477b hsa-miR-4478 hsa-miR-448 hsa-miR-4481 hsa-miR-4483 hsa-miR-4487 hsa-miR-4489 hsa-miR-4491 hsa-miR-4492 hsa-miR-4493 hsa-miR-4495 hsa-miR-4498 hsa-miR-449a hsa-miR-449b-5p hsa-miR-4500 hsa-miR-4504 hsa-miR-4508 hsa-miR-450a-1-3p hsa-miR-450a-2-3p hsa-miR-450b-3p hsa-miR-4510 hsa-miR-4511 hsa-miR-4512
hsa-miR-4513 hsa-miR-4514 hsa-miR-4517 hsa-miR-4519 hsa-miR-451b hsa-miR-452-3p hsa-miR-4520-5p hsa-miR-4524a-3p hsa-miR-4524a-5p hsa-miR-4524b-3p hsa-miR-4524b-5p hsa-miR-4525 hsa-miR-4527 hsa-miR-4529-5p hsa-miR-4537 hsa-miR-455-3p hsa-miR-4632-3p hsa-miR-4632-5p hsa-miR-4635 hsa-miR-4638-5p hsa-miR-4639-3p hsa-miR-4640-5p hsa-miR-4643 hsa-miR-4644 hsa-miR-4645-5p
hsa-miR-4648 hsa-miR-4649-3p hsa-miR-4651 hsa-miR-4652-3p hsa-miR-4652-5p hsa-miR-4654 hsa-miR-4657 hsa-miR-4658 hsa-miR-4659a-3p hsa-miR-4659b-3p hsa-miR-4666a-3p hsa-miR-4666a-5p hsa-miR-4667-5p hsa-miR-4668-5p hsa-miR-4670-3p hsa-miR-4673 hsa-miR-4674 hsa-miR-4676-5p hsa-miR-4680-5p hsa-miR-4683 hsa-miR-4684-3p hsa-miR-4684-5p hsa-miR-4685-3p hsa-miR-4689 hsa-miR-4690-5p
hsa-miR-4691-5p hsa-miR-4692 hsa-miR-4693-3p hsa-miR-4694-5p hsa-miR-4695-5p hsa-miR-4696 hsa-miR-4700-5p hsa-miR-4701-5p hsa-miR-4706 hsa-miR-4708-3p hsa-miR-4713-5p hsa-miR-4715-3p hsa-miR-4717-5p hsa-miR-4718 hsa-miR-4720-3p hsa-miR-4720-5p hsa-miR-4722-3p hsa-miR-4723-3p hsa-miR-4723-5p hsa-miR-4724-3p hsa-miR-4725-3p hsa-miR-4726-3p hsa-miR-4726-5p hsa-miR-4727-3p hsa-miR-4728-5p
hsa-miR-4731-5p hsa-miR-4733-3p hsa-miR-4733-5p hsa-miR-4735-5p hsa-miR-4738-5p hsa-miR-4742-3p hsa-miR-4743-5p hsa-miR-4745-5p hsa-miR-4746-3p hsa-miR-4747-5p hsa-miR-4749-5p hsa-miR-4751 hsa-miR-4752 hsa-miR-4753-3p hsa-miR-4755-3p hsa-miR-4755-5p hsa-miR-4756-3p hsa-miR-4757-5p hsa-miR-4761-3p hsa-miR-4762-5p hsa-miR-4763-5p hsa-miR-4768-5p hsa-miR-4769-3p hsa-miR-4769-5p hsa-miR-4770
hsa-miR-4772-3p hsa-miR-4772-5p hsa-miR-4774-3p hsa-miR-4775 hsa-miR-4778-3p hsa-miR-4778-5p hsa-miR-4779 hsa-miR-4781-5p hsa-miR-4784 hsa-miR-4786-5p hsa-miR-4789-3p hsa-miR-4789-5p hsa-miR-4790-3p hsa-miR-4793-3p hsa-miR-4793-5p hsa-miR-4795-5p hsa-miR-4796-3p hsa-miR-4797-5p hsa-miR-4799-3p hsa-miR-4799-5p hsa-miR-4802-3p hsa-miR-483-5p hsa-miR-484 hsa-miR-488-3p hsa-miR-490-5p
hsa-miR-491-3p hsa-miR-494-3p hsa-miR-496 hsa-miR-497-5p hsa-miR-498-5p hsa-miR-4999-5p hsa-miR-5001-5p hsa-miR-5002-3p hsa-miR-5003-3p hsa-miR-5003-5p hsa-miR-5004-5p hsa-miR-5006-3p hsa-miR-5007-5p hsa-miR-5008-5p hsa-miR-5009-3p hsa-miR-500b-3p hsa-miR-501-3p hsa-miR-5010-5p hsa-miR-5011-5p hsa-miR-502-3p hsa-miR-502-5p hsa-miR-503-5p hsa-miR-504-3p hsa-miR-505-5p hsa-miR-506-5p
hsa-miR-508-5p hsa-miR-5089-5p hsa-miR-509-3-5p hsa-miR-509-5p hsa-miR-5091 hsa-miR-510-3p hsa-miR-510-5p hsa-miR-511-3p hsa-miR-512-3p hsa-miR-512-5p hsa-miR-513a-3p hsa-miR-513a-5p hsa-miR-513b-5p hsa-miR-513c-3p hsa-miR-516a-3p hsa-miR-516b-3p hsa-miR-5186 hsa-miR-5188 hsa-miR-5189-5p hsa-miR-518a-5p hsa-miR-5192 hsa-miR-5194 hsa-miR-5196-5p hsa-miR-5197-3p hsa-miR-519a-3p
hsa-miR-519b-3p hsa-miR-519c-3p hsa-miR-519d-3p hsa-miR-520a-3p hsa-miR-520b-3p hsa-miR-520c-3p hsa-miR-520d-3p hsa-miR-520e-3p hsa-miR-520g-3p hsa-miR-520h hsa-miR-522-3p hsa-miR-526b-3p hsa-miR-526b-5p hsa-miR-527 hsa-miR-532-3p hsa-miR-541-3p hsa-miR-541-5p hsa-miR-543 hsa-miR-544b hsa-miR-545-3p hsa-miR-548a-3p hsa-miR-548ac hsa-miR-548ae-3p hsa-miR-548ah-3p hsa-miR-548ah-5p
hsa-miR-548aj-3p hsa-miR-548aj-5p hsa-miR-548am-3p hsa-miR-548ao-5p hsa-miR-548aq-3p hsa-miR-548ar-3p hsa-miR-548au-3p hsa-miR-548aw hsa-miR-548ax hsa-miR-548az-3p hsa-miR-548b-3p hsa-miR-548bb-3p hsa-miR-548c-3p hsa-miR-548d-3p hsa-miR-548e-3p hsa-miR-548e-5p hsa-miR-548f-3p hsa-miR-548f-5p hsa-miR-548g-5p hsa-miR-548h-3p hsa-miR-548j-3p hsa-miR-548l hsa-miR-548n hsa-miR-548o-3p hsa-miR-548p
hsa-miR-548q hsa-miR-548s hsa-miR-548x-3p hsa-miR-548x-5p hsa-miR-548z hsa-miR-551b-5p hsa-miR-552-3p hsa-miR-5572 hsa-miR-558 hsa-miR-5580-3p hsa-miR-5580-5p hsa-miR-5581-5p hsa-miR-5582-3p hsa-miR-5582-5p hsa-miR-5583-5p hsa-miR-5584-5p hsa-miR-5585-5p hsa-miR-5586-3p hsa-miR-5586-5p hsa-miR-5588-5p hsa-miR-5589-5p hsa-miR-5590-3p hsa-miR-5591-5p hsa-miR-567 hsa-miR-568
hsa-miR-5680 hsa-miR-5681a hsa-miR-5691 hsa-miR-5693 hsa-miR-5698 hsa-miR-5699-3p hsa-miR-5701 hsa-miR-5704 hsa-miR-573 hsa-miR-574-5p hsa-miR-575 hsa-miR-576-5p hsa-miR-578 hsa-miR-580-3p hsa-miR-580-5p hsa-miR-582-5p hsa-miR-583 hsa-miR-586 hsa-miR-588 hsa-miR-589-3p hsa-miR-590-3p hsa-miR-593-3p hsa-miR-593-5p hsa-miR-599 hsa-miR-603
hsa-miR-605-3p hsa-miR-607 hsa-miR-6070 hsa-miR-6072 hsa-miR-6073 hsa-miR-6074 hsa-miR-6077 hsa-miR-608 hsa-miR-6081 hsa-miR-6083 hsa-miR-6086 hsa-miR-6088 hsa-miR-6089 hsa-miR-609 hsa-miR-6090 hsa-miR-610 hsa-miR-612 hsa-miR-6124 hsa-miR-6126 hsa-miR-6127 hsa-miR-6128 hsa-miR-6129 hsa-miR-613 hsa-miR-6130 hsa-miR-6131
hsa-miR-6132 hsa-miR-6133 hsa-miR-6134 hsa-miR-615-3p hsa-miR-6165 hsa-miR-618 hsa-miR-619-3p hsa-miR-619-5p hsa-miR-620 hsa-miR-623 hsa-miR-624-3p hsa-miR-625-3p hsa-miR-626 hsa-miR-627-3p hsa-miR-628-5p hsa-miR-629-3p hsa-miR-633 hsa-miR-634 hsa-miR-637 hsa-miR-640 hsa-miR-641 hsa-miR-642a-3p hsa-miR-642b-3p hsa-miR-646 hsa-miR-6499-3p
hsa-miR-650 hsa-miR-6501-5p hsa-miR-6503-5p hsa-miR-6504-3p hsa-miR-6506-5p hsa-miR-6509-3p hsa-miR-6510-5p hsa-miR-6511a-5p hsa-miR-6511b-5p hsa-miR-6512-3p hsa-miR-6513-5p hsa-miR-6514-3p hsa-miR-6515-5p hsa-miR-6516-5p hsa-miR-653-5p hsa-miR-654-5p hsa-miR-659-3p hsa-miR-660-3p hsa-miR-661 hsa-miR-663a hsa-miR-664a-3p hsa-miR-664b-5p hsa-miR-665 hsa-miR-670-3p hsa-miR-6715b-5p
hsa-miR-6720-3p hsa-miR-6720-5p hsa-miR-6721-5p hsa-miR-6722-3p hsa-miR-6726-5p hsa-miR-6727-3p hsa-miR-6728-3p hsa-miR-6728-5p hsa-miR-6731-3p hsa-miR-6731-5p hsa-miR-6732-5p hsa-miR-6733-5p hsa-miR-6734-3p hsa-miR-6734-5p hsa-miR-6735-5p hsa-miR-6736-3p hsa-miR-6738-5p hsa-miR-6739-5p hsa-miR-6740-3p hsa-miR-6741-3p hsa-miR-6741-5p hsa-miR-6744-3p hsa-miR-6745 hsa-miR-6747-3p hsa-miR-6748-5p
hsa-miR-6749-3p hsa-miR-675-5p hsa-miR-6750-5p hsa-miR-6751-3p hsa-miR-6752-3p hsa-miR-6752-5p hsa-miR-6754-3p hsa-miR-6754-5p hsa-miR-6756-5p hsa-miR-6758-5p hsa-miR-6759-5p hsa-miR-6762-5p hsa-miR-6763-5p hsa-miR-6764-5p hsa-miR-6765-3p hsa-miR-6766-5p hsa-miR-6769a-5p hsa-miR-6769b-3p hsa-miR-6769b-5p hsa-miR-6770-5p hsa-miR-6771-3p hsa-miR-6772-5p hsa-miR-6773-3p hsa-miR-6778-3p hsa-miR-6778-5p
hsa-miR-6779-5p hsa-miR-6780a-3p hsa-miR-6780a-5p hsa-miR-6780b-5p hsa-miR-6781-5p hsa-miR-6782-3p hsa-miR-6783-5p hsa-miR-6785-5p hsa-miR-6786-3p hsa-miR-6787-3p hsa-miR-6787-5p hsa-miR-6788-3p hsa-miR-6788-5p hsa-miR-6790-3p hsa-miR-6790-5p hsa-miR-6791-3p hsa-miR-6792-3p hsa-miR-6793-3p hsa-miR-6793-5p hsa-miR-6796-3p hsa-miR-6797-5p hsa-miR-6799-5p hsa-miR-6801-3p hsa-miR-6802-5p hsa-miR-6804-3p
hsa-miR-6805-3p hsa-miR-6806-3p hsa-miR-6807-5p hsa-miR-6808-5p hsa-miR-6809-3p hsa-miR-6809-5p hsa-miR-6810-3p hsa-miR-6810-5p hsa-miR-6811-3p hsa-miR-6811-5p hsa-miR-6812-3p hsa-miR-6814-5p hsa-miR-6815-3p hsa-miR-6815-5p hsa-miR-6817-3p hsa-miR-6817-5p hsa-miR-6818-3p hsa-miR-6818-5p hsa-miR-6819-3p hsa-miR-6820-3p hsa-miR-6821-3p hsa-miR-6822-5p hsa-miR-6823-3p hsa-miR-6825-5p hsa-miR-6826-3p
hsa-miR-6827-3p hsa-miR-6827-5p hsa-miR-6829-3p hsa-miR-6831-5p hsa-miR-6832-3p hsa-miR-6832-5p hsa-miR-6833-3p hsa-miR-6833-5p hsa-miR-6834-5p hsa-miR-6835-5p hsa-miR-6836-5p hsa-miR-6837-3p hsa-miR-6838-5p hsa-miR-6840-3p hsa-miR-6841-3p hsa-miR-6842-5p hsa-miR-6843-3p hsa-miR-6845-3p hsa-miR-6845-5p hsa-miR-6846-3p hsa-miR-6846-5p hsa-miR-6847-3p hsa-miR-6847-5p hsa-miR-6848-3p hsa-miR-6848-5p
hsa-miR-6849-3p hsa-miR-6849-5p hsa-miR-6854-3p hsa-miR-6855-3p hsa-miR-6855-5p hsa-miR-6856-5p hsa-miR-6857-3p hsa-miR-6857-5p hsa-miR-6858-5p hsa-miR-6859-3p hsa-miR-6859-5p hsa-miR-6860 hsa-miR-6865-5p hsa-miR-6866-3p hsa-miR-6867-5p hsa-miR-6869-5p hsa-miR-6870-5p hsa-miR-6871-5p hsa-miR-6872-3p hsa-miR-6873-3p hsa-miR-6873-5p hsa-miR-6875-3p hsa-miR-6875-5p hsa-miR-6876-3p hsa-miR-6876-5p
hsa-miR-6877-3p hsa-miR-6878-3p hsa-miR-6878-5p hsa-miR-6879-3p hsa-miR-6879-5p hsa-miR-6881-3p hsa-miR-6883-5p hsa-miR-6885-3p hsa-miR-6885-5p hsa-miR-6886-3p hsa-miR-6888-5p hsa-miR-6890-3p hsa-miR-6890-5p hsa-miR-6891-3p hsa-miR-6891-5p hsa-miR-6893-3p hsa-miR-6893-5p hsa-miR-6894-5p hsa-miR-6895-3p hsa-miR-6895-5p hsa-miR-7-1-3p hsa-miR-7-2-3p hsa-miR-7-5p hsa-miR-708-3p hsa-miR-7106-3p
hsa-miR-7106-5p hsa-miR-7107-5p hsa-miR-7109-3p hsa-miR-711 hsa-miR-7110-3p hsa-miR-7110-5p hsa-miR-7111-3p hsa-miR-7111-5p hsa-miR-7113-3p hsa-miR-7114-3p hsa-miR-7151-3p hsa-miR-7153-5p hsa-miR-7154-3p hsa-miR-7155-5p hsa-miR-7156-3p hsa-miR-7158-3p hsa-miR-7160-5p hsa-miR-7162-5p hsa-miR-744-3p hsa-miR-744-5p hsa-miR-7515 hsa-miR-760 hsa-miR-761 hsa-miR-762 hsa-miR-764
hsa-miR-765 hsa-miR-766-5p hsa-miR-767-5p hsa-miR-769-3p hsa-miR-769-5p hsa-miR-7703 hsa-miR-7843-3p hsa-miR-7843-5p hsa-miR-7847-3p hsa-miR-7851-3p hsa-miR-7853-5p hsa-miR-7854-3p hsa-miR-7855-5p hsa-miR-7973 hsa-miR-7977 hsa-miR-8055 hsa-miR-8057 hsa-miR-8059 hsa-miR-8060 hsa-miR-8063 hsa-miR-8064 hsa-miR-8065 hsa-miR-8068 hsa-miR-8069 hsa-miR-8073
hsa-miR-8084 hsa-miR-8085 hsa-miR-8089 hsa-miR-8485 hsa-miR-873-3p hsa-miR-873-5p hsa-miR-874-3p hsa-miR-875-3p hsa-miR-876-5p hsa-miR-877-3p hsa-miR-887-5p hsa-miR-888-5p hsa-miR-891a-3p hsa-miR-891b hsa-miR-892b hsa-miR-892c-5p hsa-miR-9-3p hsa-miR-920 hsa-miR-921 hsa-miR-922 hsa-miR-92a-3p hsa-miR-92b-3p hsa-miR-92b-5p hsa-miR-93-3p hsa-miR-93-5p
hsa-miR-938 hsa-miR-939-3p hsa-miR-939-5p hsa-miR-940 hsa-miR-942-3p hsa-miR-942-5p hsa-miR-95-5p hsa-miR-9500 hsa-miR-96-3p hsa-miR-98-3p hsa-miR-98-5p hsa-miR-99a-3p hsa-miR-99a-5p hsa-miR-99b-3p
